Phaeodactylum tricornutum CCAP 1055/1: curated Gene Ontology annotations
Source: UniProt-GOA
Evidence codes: IC inferred by curator; IDA direct assay; IMP mutant phenotype; IPI physical interaction; ISS sequence or structural similarity

DNA binding (molecular function, GO:0003677)
- bZIP14 (bZIP transcription factor 14): enables, IDA PMID:28420744

DNA photolyase activity (molecular function, GO:0003913)
- CPF1 (Photolyase/cryptochrome alpha/beta domain-containing protein): enables, IDA PMID:19424294

acetyl-CoA carboxylase activity (molecular function, GO:0003989)
- ACC1 (Acetyl-coa carboxylase): enables, IMP PMID:23621611

identical protein binding (molecular function, GO:0042802)
- Lhcf4 (Protein fucoxanthin chlorophyll a/c protein): enables, IPI with UniProtKB:B7FRW2 PMID:30733387
- IDH1 (Isocitrate dehydrogenase [NAD(+)] 1, mitochondrial): enables, IDA PMID:32824636

isocitrate dehydrogenase (NAD+) activity (molecular function, GO:0004449)
- IDH1: enables, IDA PMID:32824636

magnesium ion binding (molecular function, GO:0000287)
- IDH1: enables, ISS

monooxygenase activity (molecular function, GO:0004497)
- PHATRDRAFT_45494 (Alternative squalene epoxidase): enables, IMP PMID:30478288

protein binding (molecular function, GO:0005515)
- PHATRDRAFT_45494: enables, IPI with UniProtKB:B7GCG7 PMID:30478288
- PHATRDRAFT_30770 (Cytochrome b5): enables, IPI with UniProtKB:B7FXW1 PMID:30478288

protein histidine kinase activity (molecular function, GO:0004673)
- CSK (Chloroplast sensor kinase, chloroplastic): enables, ISS

protein homodimerization activity (molecular function, GO:0042803)
- IDH1: enables, IDA PMID:32824636

NAD+ metabolic process (biological process, GO:0019674)
- IDH1: involved in, IDA PMID:32824636

cellular response to nitrogen starvation (biological process, GO:0006995)
- bZIP14: involved in, IMP PMID:28420744

isocitrate metabolic process (biological process, GO:0006102)
- IDH1: involved in, IDA PMID:32824636

positive regulation of gene expression (biological process, GO:0010628)
- bZIP14: involved in, IMP PMID:28420744

sterol biosynthetic process (biological process, GO:0016126)
- PHATRDRAFT_45494: involved in, IMP PMID:30478288

tricarboxylic acid cycle (biological process, GO:0006099)
- IDH1: involved in, IDA PMID:32824636

endoplasmic reticulum membrane (cellular component, GO:0005789)
- PHATRDRAFT_45494: located in, IDA PMID:30478288

mitochondrion (cellular component, GO:0005739)
- IDH1: located in, IC PMID:32824636
